Organism: Homo sapiens
Source: Harmonizome dataset HMDB Metabolites of Enzymes
Set type: metabolite
Association: protein-metabolite associations by manual literature curation
Measurement: association by literature curation

Genes (34):
APOA1, APOA4, APOA5, APOB, APOC3, APOE, CD36, CEL, CES1, CETP, CPT1A, CPT1B, CPT2, DGAT1, DGAT2, LIPA, LIPC, LIPE, LIPF, LIPG, LPL, MGLL, MOGAT1, MOGAT2, MOGAT3,
MTTP, P4HB, PLB1, PNLIP, PNLIPRP1, PNLIPRP2, PNPLA3, PNPLA4, SLC27A1

Set: TG(22:5(4Z,7Z,10Z,13Z,16Z)/14:1(9Z)/22:5(7Z,10Z,13Z,16Z,19Z))
Link: http://www.hmdb.ca/metabolites/HMDB54970
